Organism: Caenorhabditis elegans
Source: Gene Ontology annotations
Aspect: molecular function
Evidence codes: IBA biological aspect of ancestor; IDA direct assay; IEA electronic annotation; ISS sequence or structural similarity

Genes annotated directly (2):
- prmt-1 (Protein arginine N-methyltransferase 1): enables, IDA (has input UniProtKB:P09588) PMID:21531333; ISS; IBA; IEA
- prmt-5 (Protein arginine N-methyltransferase 5): enables, IDA PMID:21531333; IEA

GO term: protein-arginine omega-N monomethyltransferase activity
Catalysis of the addition of a methyl group to either of the unmethylated terminal nitrogen atoms (also called omega nitrogen) in peptidyl-arginine to form an omega-N-G-monomethylated arginine residue. The reaction is S-adenosyl-L-methionine + [protein]-L-arginine = S-adenosyl-L-homocysteine + [protein]-Nomega-methyl-L-arginine.
Identifier: GO:0035241
Synonyms: protein arginine omega-N monomethylase activity
Parent terms: is a protein-arginine N-methyltransferase activity
